Organism: Drosophila melanogaster
Source: Alliance of Genome Resources disease annotations
Evidence codes: IEA electronic annotation

Associated genes (1):
- PolZ2 (DNA polymerase zeta subunit 2): implicated via orthology, IEA based on MAD2L2 (Hsa)

Disease: Fanconi anemia complementation group V
A Fanconi anemia that has material basis in homozygous mutation in the MAD2L2 gene on chromosome 1p36.
Identifier: DOID:0111080
Synonyms: Fanconi anemia of complementation group V; FANCV; MAD2L2-RELATED CONDITION
Parent terms: is a autosomal recessive disease; is a Fanconi anemia
